Transcription factor: TBR1 (T-box brain transcription factor 1)
Species: Homo sapiens
Database: ChEA3 tissue library, lung
Content: genes co-expressed with the factor in samples of this tissue

Co-expressed genes (300):
FAM110D, CRB1, ADAMTS18, ADRB1, SLITRK2, AICDA, IFNL3P1, NOVA1, RIPPLY3, AC004386.4, RP11-329N22.2, STAR, ARK2C, RP5-928E24.4, POM121L9P, RP1-296G17.3, FOXB1, CTD-2062F14.2, OR8B5P, HS3ST3B1, GAN, GRIA4, KLF15, AC008686.1, PPIAL4G,
BCL10, ADPRHL1, ERLIN2, CELF5, MSX1, RP11-350G24.2, KB-1980E6.2, RASA4B, TMPRSS11B, NTNG2, RP11-638L3.4, ZNF688, GDF7, RPS2P45, IBA57, MOBP, RBBP8P1, ALG14, ANKRD34A, MICA, MIR9-1HG, OPRK1, SYCP3, FIS1, DNAJB5P1,
ATP8A2, RP11-628J14.1, GCM1, AC092638.2, RPS6P21, UBE3D, RP11-350E12.5, AFMID, IL1RAPL1, SYT12, LMOD2, RND2, SLC25A48, PCBD2, FOXI2, ZNF284, AC004019.10, CCL16, OR7E148P, ZNF285, LILRA5, TEDDM1, ABC7-42418200C9.1, AC002429.5, DSTNP1,
CCNDBP1, UCN3, PSD4, AFF2, ZNF66, TRMT9B, AC083899.1, TLCD2, ZNF492, SCLY, PAK5, CDKL1, FKBP9P1, DCAKD, STRN3, AC074141.3, TCEANC, TMEM41A, HINT3, MAFA, FANCD2, ASGR1, SFI1, AQR, MAPKBP1,
SLC5A5, BLTP3A, ETV3, NIFKP4, RPS3AP46, CRIPT, SIX3, RPLP0P2, FUT2, SGPL1, RP11-252A24.2, FAM76A, CSF2RA, CFAP251, GAD2, RP11-333E13.4, MAS1, USP27X, PEAK3, RPL6P21, ADCYAP1R1, CICP27, ZNF286B, ZNF3, OSTM1,
RP5-964H19.2, ANKRD62, CTC-479C5.12, KRTAP4-16, CPEB1, TEX2, HAUS2, SIAE, HNF1B, EPO, LGI1, DMRTB1, GOLGA2P6, DUTP4, SLC25A5P9, KLF8P1, CBX1P5, AC115115.4, IGKV3OR22-2, RP11-51E20.1, OR4K5, AC110754.3, MEP1AP4, TTI2, CST8,
EXOSC6, IRGC, RP11-558F24.2, EMX2, KCNMB4, KYNUP3, RP11-959F10.5, ZNF705D, CCDC170, ZNF414, RP1-131F15.2, ACTG1P16, RPL29P2, PCDHGB6, NOVA2, PXYLP1, SLC29A4P1, AC140725.8, TMEM107, AC006987.6, HS3ST4, C5orf63, MTND5P28, SERPINE3, BOD1L2,
LCE1B, FAM197Y9, SENP2, CDH4, LMX1A, RPL23AP22, ST8SIA1, CENPUP2, ARIH1, MAPK9, POU5F1P5, PMEL, RP11-527L4.9, ANKS4B, LYPD4, SCRG1, SLC4A1, YEATS2, AKIP1, SLC15A1, TSPAN10, BAG4, XYLT2, KDM3B, GPLD1,
MSI1, BROX, CH507-42P11.1, NDUFB1, TECTB, AC013470.8, JAKMIP2, CDH13, PPIL6, RP11-503N18.5, EBF1, AF165138.7, DPF1, SKIDA1, GPR35, CHRD, SPMIP5, LRP12, PTCH2, ZFR2, FAM180B, RP11-123C21.2, AMER3, GJA1P1, GNPTAB,
TCEANC2, HNF4A, SLC26A4, PROSER3, RP11-722G7.1, CACNG3, S1PR3, SRGAP2B, GSTO2, EMCN, FOXP2, MYH7B, SERAC1, CORIN, NPFFR1, AC098614.2, TERF2, TAF1D, GXYLT2, NRBF2P4, DLX6, SATB2, MDGA2, RTCA, FKRP,
DAW1, DLX3, GTF2IRD2, CELF4, IPO8P1, ICA1L, EPHA3, RHD, CTC1, NT5DC3, LRRC2, AC002310.17, AGBL2, MEIOC, REXO1L6P, KIF3B, PRR9, OAZ3, ZNF638, SLC48A1, PAX2, PGPEP1, PDLIM2, NKAP, PROCA1,
BRIX1, MTHFD2P1, UBTFL11, WDR31, GOLGA8S, SLC16A10, CXXC4, PAX6, SALL4, BPNT1, STS, NUGGC, CNGB1, SPRR2E, C2orf68, OR4G11P, ZSCAN5A, C6orf132, TFAP4, GDF11, RBMY2FP, LRRC63, RP1-34L19.1, MS4A10, SRARP
